# Smoc2

Organism: Mus musculus
Source: miEAA, miRTarBase mature

microRNAs (3):
- mmu-miR-17-5p
- mmu-miR-301b-3p
- mmu-miR-19b-3p
